Transcription factor: Hr78 (Hormone-receptor-like in 78)
Species: Drosophila melanogaster
Database: TFLink, small- and large-scale evidence

Targets (107):
- 18w (18 wheeler)
- 18w-RA
- Actn (alpha actinin)
- apolpp (apolipophorin)
- Arl4 (ADP ribosylation factor-like 4)
- asl (asterless)
- ATPsynbeta (ATP synthase, beta subunit)
- ATPsynC (ATP synthase, subunit C)
- bdg (bedraggled)
- beat-Ia (beaten path Ia)
- beat-Ia-RA
- bip2-RA
- CaMKI (Calcium/calmodulin-dependent protein kinase I)
- cana (CENP-ana)
- Cdc27 (Cell division cycle 27)
- CDK2AP1 (CDK2-associated protein 1)
- CG11076 (uncharacterized protein)
- CG11859-RA
- CG12054 (uncharacterized protein)
- CG13087-RA
- CG13551 (uncharacterized protein)
- CG14434 (uncharacterized protein)
- CG14645 (uncharacterized protein)
- CG18259 (uncharacterized protein)
- CG3045 (uncharacterized protein)
- CG31279 (uncharacterized protein)
- CG31279-RB
- CG31998 (uncharacterized protein)
- CG31998-RA
- CG32194
- CG32955
- CG33217 (uncharacterized protein)
- CG33941 (uncharacterized protein)
- CG3407 (uncharacterized protein)
- CG40045 (uncharacterized protein)
- CG40045-RA
- CG41623-RA
- CG6465 (uncharacterized protein)
- CG6961 (uncharacterized protein)
- CG8861 (uncharacterized protein)
- CG9171 (uncharacterized protein)
- CheB93b (Chemosensory protein B 93b)
- CheB93b-RA
- cmet (CENP-meta)
- Crk (Crk oncogene)
- cta (concertina)
- da (daughterless)
- Dap160 (Dynamin associated protein 160)
- dmpd (dampened)
- eEF1alpha1 (eukaryotic translation elongation factor 1 alpha 1)
- eIF4B (eukaryotic translation initiation factor 4B)
- eve (even skipped)
- Fbxo42 (F-box protein 42)
- Fis1 (Fission, mitochondrial 1)
- GlnRS (Glutaminyl-tRNA synthetase)
- gw (gawky)
- H (Hairless)
- Hcf (Host cell factor)
- Hml (Hemolectin)
- Hsc70-4 (Heat shock protein 70 cognate 4)
- ifc (infertile crescent)
- kibra (kibra)
- Klp10A (Kinesin-like protein at 10A)
- L (Lobe)
- l(3)80Fg (lethal (3) 80Fg)
- Lamp1 (Lamp1)
- MED21 (Mediator complex subunit 21)
- MED26 (Mediator complex subunit 26)
- ND-20 (NADH dehydrogenase (ubiquinone) 20 kDa subunit)
- ND-AGGG (NADH dehydrogenase (ubiquinone) AGGG subunit)
- ng1 (new glue 1)
- noi (noisette)
- nub (nubbin)
- Nuf2 (Nuf2)
- oc (ocelliless)
- PlexA (Plexin A)
- plexA-RB
- PlexB (Plexin B)
- PMCA (plasma membrane calcium ATPase)
- PolQ (DNA polymerase theta)
- Prosbeta1 (Proteasome beta1 subunit)
- pths (porthos)
- RIOK2 (RIO kinase 2)
- Rnf11 (Ring finger protein 11)
- ro (rough)
- RpL21 (Ribosomal protein L21)
- RpL38 (Ribosomal protein L38)
- RpS3A (Ribosomal protein S3A)
- Rrp42 (Rrp42)
- S6KL (S6 Kinase Like)
- SamDC (S-adenosylmethionine decarboxylase)
- Slip1 (SLo interacting protein 1)
- solo (sisters on the loose)
- sordd1 (suppression of retinal degeneration disease 1 upon overexpression 1)
- Stlk (Ste20-like kinase)
- T48 (Transcript 48)
- Taf3 (TBP-associated factor 3)
- tefu (telomere fusion)
- Tfb1 (Transcription factor B1)
- TfIIS (RNA polymerase II elongation factor)
- Ubr1 (Ubr1 ubiquitin ligase)
- UQCR-11 (Ubiquinol-cytochrome c reductase 11 kDa subunit)
- usp (ultraspiracle)
- vas (vasa)
- Vha26 (Vacuolar H[+]-ATPase 26kD subunit)
- Zip102B (Zinc/iron regulated transporter-related protein 102B)
- Zyx (Zyxin)
